Organism: Rattus norvegicus
Source: Gene Ontology annotations
Aspect: cellular component
Evidence codes: IBA biological aspect of ancestor; IDA direct assay; IEA electronic annotation; ISO sequence orthology; ISS sequence or structural similarity

Genes annotated directly (14):
- Aldoa (aldolase, fructose-bisphosphate A): located in, IEA
- Ankrd1 (ankyrin repeat domain 1): located in, IDA PMID:11309420; IDA PMID:19525294; IEA; ISO
- Atp2a1 (ATPase sarcoplasmic/endoplasmic reticulum Ca2+ transporting 1): located in, ISS; ISO
- Bin1 (bridging integrator 1): located in, IDA PMID:9182667
- Casq1 (calsequestrin 1): located in, IDA PMID:15684334; IEA
- Casq2 (calsequestrin 2): located in, IEA
- Cryab (crystallin, alpha B): located in, IDA PMID:11945023; IEA
- Hspb1 (heat shock protein family B (small) member 1): located in, IDA PMID:9396443
- Klhl40 (kelch-like family member 40): is active in, IBA | located in, IEA; ISO
- Myl3 (myosin light chain 3): is active in, IBA | located in, IEA; ISO
- Myzap (myocardial zonula adherens protein): is active in, IBA | located in, ISS; IEA; ISO
- Polr2m (RNA polymerase II subunit M): is active in, IBA
- S100a1 (S100 calcium binding protein A1): located in, IDA PMID:11156445
- Ttn (titin): located in, IDA PMID:12391127; ISO

Genes annotated directly: located in, ISO (6):
- Smtnl1 (smoothelin-like 1)
- Ryr1 (ryanodine receptor 1)
- Tcap (titin-cap)
- Rem1 (RRAD and GEM like GTPase 1)
- Cacna1s (calcium voltage-gated channel subunit alpha1 S)
- Mtm1 (myotubularin 1)

Genes annotated directly: located in, IEA; ISO (6):
- Kat2b (lysine acetyltransferase 2B)
- Ankrd2 (ankyrin repeat domain 2)
- Actc1 (actin, alpha, cardiac muscle 1)
- Cfl2 (cofilin 2)
- Mypn (myopalladin)
- Ankrd23 (ankyrin repeat domain 23)

Further genes annotated to more specific terms (130):
- Actn1 (actinin, alpha 1)
- Actn2 (actinin alpha 2)
- Actn3 (actinin alpha 3)
- Actn4 (actinin alpha 4)
- Adra1a (adrenoceptor alpha 1A)
- Ahnak2 (AHNAK nucleoprotein 2)
- Akap4 (A-kinase anchoring protein 4)
- Ank1 (ankyrin 1)
- Ank2 (ankyrin 2)
- Ank3 (ankyrin 3)
- Anxa5 (annexin A5)
- Asb2 (ankyrin repeat and SOCS box-containing 2)
- Atp2b4 (ATPase plasma membrane Ca2+ transporting 4)
- Bag3 (BAG cochaperone 3)
- Bmp10 (bone morphogenetic protein 10)
- C16h10orf71 (similar to human chromosome 10 open reading frame 71)
- Cab39 (calcium binding protein 39)
- Cacna1c (calcium voltage-gated channel subunit alpha1 C)
- Cacna1d (calcium voltage-gated channel subunit alpha1 D)
- Capn3 (calpain 3)
- Capzb (capping actin protein of muscle Z-line subunit beta)
- Cav3 (caveolin 3)
- Cavin4 (caveolae associated protein 4)
- Csrp1 (cysteine and glycine-rich protein 1)
- Csrp2 (cysteine and glycine-rich protein 2)
- Csrp3 (cysteine and glycine rich protein 3)
- Ctnnb1 (catenin beta 1)
- Des (desmin)
- Dmd (dystrophin)
- Dnajb4 (DnaJ heat shock protein family (Hsp40) member B4)
- Dnajb6 (DnaJ heat shock protein family (Hsp40) member B6)
- Dnajb7 (DnaJ heat shock protein family (Hsp40) member B7)
- Dst (dystonin)
- Fbp2 (fructose-bisphosphatase 2)
- Fbxl22 (F-box and leucine-rich repeat protein 22)
- Fbxo32 (F-box protein 32)
- Fhl2 (four and a half LIM domains 2)
- Fhl3 (four and a half LIM domains 3)
- Fkbp1a (FKBP prolyl isomerase 1A)
- Fkbp1b (FKBP prolyl isomerase 1B)
- Flna (filamin A)
- Flnc (filamin C)
- Frg1 (FSHD region gene 1)
- Ggps1 (geranylgeranyl diphosphate synthase 1)
- Glrx3 (glutaredoxin 3)
- Grin2b (glutamate ionotropic receptor NMDA type subunit 2B)
- Grk3 (G protein-coupled receptor kinase 3)
- Hdac4 (histone deacetylase 4)
- Homer1 (homer scaffold protein 1)
- Hrc (histidine rich calcium binding protein)
- Igfn1 (immunoglobulin-like and fibronectin type III domain containing 1)
- Itgb1bp2 (integrin subunit beta 1 binding protein 2)
- Jph1 (junctophilin 1)
- Jph2 (junctophilin 2)
- Jup (junction plakoglobin)
- Kcna5 (potassium voltage-gated channel subfamily A member 5)
- Kcne1 (potassium voltage-gated channel subfamily E regulatory subunit 1)
- Kcnn1 (potassium calcium-activated channel subfamily N member 1)
- Kcnn2 (potassium calcium-activated channel subfamily N member 2)
- Kcnn3 (potassium calcium-activated channel subfamily N member 3)
- Krt19 (keratin 19)
- Krt8 (keratin 8)
- Ky (kyphoscoliosis peptidase)
- Ldb3 (LIM domain binding 3)
- LOC134478835 (palladin-like)
- Myh6 (myosin heavy chain 6)
- Myh7 (myosin heavy chain 7)
- Myl12b (myosin light chain 12B)
- Myl9 (myosin light chain 9)
- Myo18b (myosin XVIIIb)
- Myot (myotilin)
- Myoz1 (myozenin 1)
- Myoz2 (myozenin 2)
- Myoz3 (myozenin 3)
- Neb (nebulin)
- Nebl (nebulette)
- Nexn (nexilin (F actin binding protein))
- Nos1 (nitric oxide synthase 1)
- Nos1ap (nitric oxide synthase 1 adaptor protein)
- Nrap (nebulin-related anchoring protein)
- Obscn (obscurin, cytoskeletal calmodulin and titin-interacting RhoGEF)
- Pak1 (p21 (RAC1) activated kinase 1)
- Palld (palladin, cytoskeletal associated protein)
- Palldl1 (palladin-like 1)
- Parva (parvin, alpha)
- Parvb (parvin, beta)
- Pde4b (phosphodiesterase 4B)
- Pdlim1 (PDZ and LIM domain 1)
- Pdlim2 (PDZ and LIM domain 2)
- Pdlim3 (PDZ and LIM domain 3)
- Pdlim4 (PDZ and LIM domain 4)
- Pdlim5 (PDZ and LIM domain 5)
- Pdlim7 (PDZ and LIM domain 7)
- Pgm1 (phosphoglucomutase 1)
- Pgm5 (phosphoglucomutase 5)
- Plec (plectin)
- Ppp1r12a (protein phosphatase 1, regulatory subunit 12A)
- Ppp1r12b (protein phosphatase 1, regulatory subunit 12B)
- Ppp2r5a (protein phosphatase 2, regulatory subunit B', alpha)
- Ppp3ca (protein phosphatase 3 catalytic subunit alpha)
- Ppp3cb (protein phosphatase 3 catalytic subunit beta)
- Prickle4 (prickle planar cell polarity protein 4)
- Prkd1 (protein kinase D1)
- Psen2 (presenilin 2)
- Rtl1 (retrotransposon-like 1)
- Rtn2 (reticulon 2)
- Ryr2 (ryanodine receptor 2)
- Scn1a (sodium voltage-gated channel alpha subunit 1)
- Scn3b (sodium voltage-gated channel beta subunit 3)
- Scn5a (sodium voltage-gated channel alpha subunit 5)
- Scn8a (sodium voltage-gated channel alpha subunit 8)
- Slc2a1 (solute carrier family 2 member 1)
- Slc4a1 (solute carrier family 4 member 1 (Diego blood group))
- Slc8a1 (solute carrier family 8 member A1)
- Smn1 (survival of motor neuron 1, telomeric)
- Sphkap (SPHK1 interactor, AKAP domain containing)
- Sptan1 (spectrin, alpha, non-erythrocytic 1)
- Sri (sorcin)
- Stk11 (serine/threonine kinase 11)
- Stub1 (STIP1 homology and U-box containing protein 1)
- Sync (syncoilin, intermediate filament protein)
- Syne2 (spectrin repeat containing nuclear envelope protein 2)
- Synpo (synaptopodin)
- Synpo2 (synaptopodin 2)
- Synpo2l (synaptopodin 2-like)
- Trim54 (tripartite motif-containing 54)
- Trim63 (tripartite motif containing 63)
- Unc45b (unc-45 myosin chaperone B)
- Vcl (vinculin)
- Xirp2 (xin actin-binding repeat containing 2)

GO term: I band
A region of a sarcomere that appears as a light band on each side of the Z disc, comprising a region of the sarcomere where thin (actin) filaments are not overlapped by thick (myosin) filaments; contains actin, troponin, and tropomyosin; each sarcomere includes half of an I band at each end.
Identifier: GO:0031674
Synonyms: I disc; isotropic disc; J disc
Parent terms: is a cellular anatomical structure; part of sarcomere
Child terms with annotated genes: Z disc (142)
